# ERP29

Organism: Homo sapiens
Source: miEAA, NPInter mature

microRNAs (16):
- hsa-miR-503-3p
- hsa-miR-212-5p
- hsa-miR-15b-5p
- hsa-miR-4644
- hsa-miR-16-1-3p
- hsa-miR-424-5p
- hsa-miR-195-3p
- hsa-miR-4458
- hsa-miR-423-5p
- hsa-miR-665
- hsa-miR-1249-3p
- hsa-miR-185-3p
- hsa-miR-744-3p
- hsa-miR-4500
- hsa-miR-497-3p
- hsa-miR-4306
